GO term: glutamate-tRNA ligase activity
Species: Homo sapiens
Database: Gene Ontology annotations
Description: Catalysis of the reaction: ATP + L-glutamate + tRNA(Glu) = AMP + diphosphate + L-glutamyl-tRNA(Glu).
Identifier: GO:0004818
Synonyms: glutamyl-tRNA synthetase activity
Parent terms: is a aminoacyl-tRNA ligase activity
Aspect: molecular function
Evidence codes: IBA biological aspect of ancestor; IDA direct assay; IEA electronic annotation; NAS non-traceable author statement; TAS traceable author statement

Genes annotated directly (2):
- EARS2 (glutamyl-tRNA synthetase 2, mitochondrial): enables, IDA PMID:19805282; IEA; IBA
- EPRS1 (glutamyl-prolyl-tRNA synthetase 1): enables, IDA PMID:3290852; TAS; IEA

Complexes and other annotated entities (1):
- Multiaminoacyl-tRNA synthetase complex: enables, NAS PMID:32644155
